Compound: SU 4312
Species: Homo sapiens
Database: Probes & Drugs

Targets (24):
- ALDH1A1 (aldehyde dehydrogenase 1 family member A1): biochemical pActivity 4.8
- APP (amyloid beta precursor protein): biochemical pActivity 7.04
- BLM (BLM RecQ like helicase): biochemical pActivity 4.65
- FFP: biochemical pActivity 4.25
- FLT1 (fms related receptor tyrosine kinase 1): biochemical pActivity 6.1
- FTL (ferritin light chain): biochemical pActivity 4.82
- GMNN (geminin DNA replication inhibitor): biochemical pActivity 4.65
- HDAC6 (histone deacetylase 6): biochemical pActivity 6.2
- HPGD (15-hydroxyprostaglandin dehydrogenase): biochemical pActivity 4.4
- KMT2A (lysine methyltransferase 2A): biochemical pActivity 4.53
- LMNA (lamin A/C): biochemical pActivity 4.75
- MAPK1 (mitogen-activated protein kinase 1): biochemical pActivity 4.4
- MAPT (microtubule associated protein tau): biochemical pActivity 5.72
- MEN1 (menin 1): biochemical pActivity 4.53
- MTOR (mechanistic target of rapamycin kinase): cellular pActivity 6.46
- NFO: biochemical pActivity 4.85
- NPC1 (NPC intracellular cholesterol transporter 1): biochemical pActivity 5.84
- NPSR1 (neuropeptide S receptor 1): biochemical pActivity 5.0
- PDGFRB (platelet derived growth factor receptor beta): biochemical pActivity 4.71; cellular pActivity 5.43
- PMP22 (peripheral myelin protein 22): biochemical pActivity 4.27
- RAB9A (RAB9A, member RAS oncogene family): biochemical pActivity 5.44
- RORC (RAR related orphan receptor C): biochemical pActivity 4.45
- SMN1 (survival of motor neuron 1, telomeric): biochemical pActivity 5.22
- SNCA (synuclein alpha): biochemical pActivity 7.07
